# Mullerian duct regression

Organism: Sus scrofa
Source: Gene Ontology annotations
Aspect: biological process
Evidence codes: IBA biological aspect of ancestor; IEA electronic annotation; ISS sequence or structural similarity

The process in which the Mullerian ducts, primordia of the oviducts, uterus and upper vagina, undergo regression in male embryos.

Genes annotated directly (1):
- AMH (anti-Mullerian hormone): involved in, IBA; IEA; ISS

Identifier: GO:0001880
Parent terms: is a developmental process involved in reproduction; is a anatomical structure regression; part of male sex differentiation
